Phenotype: smoothened signaling pathway
Species: Danio rerio
Database: ZFIN single-gene phenotypes, by affected structure or process
Description: The series of molecular signals generated as a consequence of activation of the transmembrane protein Smoothened.
Identifier: GO:0007224
Synonyms: hedgehog signaling pathway; smoothened signalling pathway
Parent terms: is a cell surface receptor signaling pathway
Child terms with annotated genes: smoothened signaling pathway involved in dorsal/ventral neural tube patterning (1)
Aspect: biological process

Genes whose perturbation gives this phenotype (14):
- cdh2 (cadherin 2, type 1, N-cadherin (neuronal)): (increased process quality) TL + MO1-cdh2 ZDB-PUB-110325-3
- cyp2r1 (cytochrome P450 family 2 subfamily R member 1): (disrupted) WT + MO1-cyp2r1 + MO2-cyp2r1 ZDB-PUB-161129-10
- gatad2b (GATA zinc finger domain containing 2B): (increased process quality) WT + MO1-gatad2b ZDB-PUB-141119-5
- gli2a (GLI family zinc finger 2a): (decreased occurrence) gli2a<ty119/ty119> ZDB-PUB-110429-22; (process quality) WT + MO2-gli2a ZDB-PUB-110429-22
- ids (iduronate 2-sulfatase): (decreased process quality) ia11Tg + MO1-ids ZDB-PUB-170324-4
- ift38 (intraflagellar transport 38): (process quality) WT + MO2-cluap1 ZDB-PUB-090526-31; (process quality) WT + MO1-cluap1 ZDB-PUB-090526-31
- ihha (Indian hedgehog signaling molecule a): (disrupted) ihha<hu2131/hu2131> ZDB-PUB-120529-44; (disrupted) AB + MO1-ihha ZDB-PUB-090511-18
- mir30e-2 (microRNA 30e-2): (disrupted) WT + MO2-mir30e-2 ZDB-PUB-130709-46
- mycbp (MYC binding protein): (decreased process quality) WT + MO1-mycbp ZDB-PUB-141119-5
- ptch2 (patched 2): (disrupted) AB + MO1-ptch2 ZDB-PUB-090324-16
- qkia (QKI, KH domain containing, RNA binding a): (process quality) qkia<t31954/t31954> ZDB-PUB-110429-22
- si:ch211-185a18.2 (si:ch211-185a18.2): (process quality) si:ch211-185a18.2<i264/+>; si:ch211-185a18.2<i265>; si:ch211-185a18.2<i262/+> ZDB-PUB-111114-3; (process quality) si:ch211-185a18.2<i265/+>; si:ch211-185a18.2<i262/+> ZDB-PUB-111114-3; (process quality) si:ch211-185a18.2<i264/+>; si:ch211-185a18.2<i265>; si:ch211-185a18.2<i262/+>; i233Tg ZDB-PUB-111114-3
- smo (smoothened, frizzled class receptor): (disrupted) smo<b641/b641> ZDB-PUB-091101-13; (disrupted) smo<hi1640Tg> ZDB-PUB-090324-16
- stk36 (serine/threonine kinase 36 (fused homolog, Drosophila)): (disrupted) AB + MO1-stk36 + MO4-tp53 ZDB-PUB-090324-16

Further genes annotated to more specific terms (1):
- rest (RE1-silencing transcription factor)
